GO term: flavonol 3-sulfotransferase activity
Species: Macaca mulatta
Database: Gene Ontology annotations
Description: Catalysis of the reaction: 3'-phospho-5'-adenylyl sulfate + quercetin = adenosine 3',5'-diphosphate + H+ + quercetin 3-sulfate.
Identifier: GO:0047894
Synonyms: 3'-phosphoadenylyl-sulfate:quercetin 3-sulfotransferase activity; flavonol 3-sulphotransferase activity
Parent terms: is a sulfotransferase activity
Aspect: molecular function
Evidence codes: IEA electronic annotation

Genes annotated directly (1):
- SULT1E1 (sulfotransferase family 1E member 1): enables, IEA
